MP:0001458 abnormal object recognition memory
Mus musculus, Enrichr library MGI Mammalian Phenotype 2017

Set type: genes associated with a phenotype

Genes (27):
Slc6a1 Slc8a2 Gria4 Npc1 Snap25 Thra Baiap2 Mapt Fzr1 Carf Fmr1 Slc18a3 Itm2b Gabbr1 Camk2b Slc18a1 Ehmt1 Shank3 Kmt2d Slc6a8 Sorl1 Gal Wasf1 Csk Lzts1
Hfe Pde4b
